Organism: Homo sapiens
Source: GeneSigDB
Tissue: Sarcoma
Study organism: Human
Platform: affy_U133A
Source paper: PMID 17464315, Table11

Genes (5):
ADGRG2, TNXA, CCN5, S100A3, ANK1

Signature: Sarcoma_Nakayama07_10genes
Table 1 Genes highly expressed in myxofibrosarcoma The top 10 probe sets with high fold changes were selected from 321 probe sets differentially expressed (Po0.001 by Student?s t-test) between myxofibrosarcoma samples (n¬15) and other spindle cell and pleomorphic sarcoma samples (n¬25) analyzed in Figure 3b.
